REACTOME_VIRAL_STRATEGIES_TO_EVADE_IFIT_ACTION
Homo sapiens, MSigDB 2026.2.Hs, Reactome pathways

Viral strategies to evade IFIT action

Exact source: R-HSA-9690722

Members (5):
IFIT2, CUL1, SKP1, IFIT3, IFIT1
